Organism: Danio rerio
Source: ZFIN single-gene phenotypes, by affected structure or process
Aspect: biological process

Genes whose perturbation gives this phenotype (5):
- dcaf1 (ddb1 and cul4 associated factor 1): (disrupted) WT + MO1-dcaf1 ZDB-PUB-190712-9
- mych (myelocytomatosis oncogene homolog): (disrupted) AB + MO1-mych ZDB-PUB-080501-11
- tbx16 (T-box transcription factor 16): (process quality) tbx16<b104/b104> ZDB-PUB-020716-23
- tbxta (T-box transcription factor Ta): (process quality) tbxta<b195/b195> ZDB-PUB-020716-23
- tdgf1 (teratocarcinoma-derived growth factor 1): (disrupted) tdgf1<tz257/tz257> ZDB-PUB-070122-31

Further genes annotated to more specific terms (76):
- vsx1 (visual system homeobox 1 homolog, chx10-like)
- ikzf5 (IKAROS family zinc finger 5)
- sdc2 (syndecan 2)
- atr (ATR checkpoint kinase)
- apc (APC regulator of WNT signaling pathway)
- etv5a (ETS variant transcription factor 5a)
- camk2g1 (calcium/calmodulin dependent protein kinase II gamma 1)
- enpp2 (ectonucleotide pyrophosphatase/phosphodiesterase 2)
- camk2a (calcium/calmodulin dependent protein kinase II alpha)
- mta3 (metastasis associated 1 family, member 3)
- ppp1r12a (protein phosphatase 1, regulatory subunit 12A)
- cxcl12b (C-X-C motif chemokine ligand 12b)
- dyrk1b (dual specificity tyrosine phosphorylation regulated kinase 1B)
- wtip (WT1 interacting protein)
- klf2a (KLF transcription factor 2a)
- furina (furin, paired basic amino acid cleaving enzyme a)
- cobl (cordon-bleu WH2 repeat protein)
- aldh1a2 (aldehyde dehydrogenase 1 family, member A2)
- dcaf7 (ddb1 and cul4 associated factor 7)
- apela (apelin receptor early endogenous ligand)
- ryr3 (ryanodine receptor 3)
- fgf2 (fibroblast growth factor 2)
- cdh1 (cadherin 1, type 1, E-cadherin (epithelial))
- daw1 (dynein assembly factor with WD repeats 1)
- noto (notochord homeobox)
- dmrt2a (doublesex and mab-3 related transcription factor 2a)
- wnt8a (wingless-type MMTV integration site family, member 8a)
- vangl2 (VANGL planar cell polarity protein 2)
- dchs1b (dachsous cadherin-related 1b)
- myo1b (myosin IB)
- itgb1b (integrin subunit beta 1b)
- mapkap1 (MAPK associated protein 1)
- pard3ab (par-3 family cell polarity regulator alpha, b)
- nphp4 (nephronophthisis 4)
- dld (deltaD)
- fto (FTO alpha-ketoglutarate dependent dioxygenase)
- mcamb (melanoma cell adhesion molecule b)
- cthrc1a (collagen triple helix repeat containing 1a)
- camk2b2 (calcium/calmodulin dependent protein kinase II beta 2)
- chrd (chordin)
- osr1 (odd-skipped related transcription factor 1)
- lpar3 (lysophosphatidic acid receptor 3)
- dlc (deltaC)
- ezrb (ezrin b)
- atp6ap1b (ATPase H+ transporting accessory protein 1b)
- notch1a (notch receptor 1a)
- prmt8b (protein arginine methyltransferase 8b)
- foxh1 (forkhead box H1)
- def6a (DEF6 guanine nucleotide exchange factor a)
- aplnrb (apelin receptor b)
- klf2b (KLF transcription factor 2b)
- snai1a (snail family zinc finger 1a)
- gpr22a (G protein-coupled receptor 22a)
- spaw (southpaw)
- arl13b (ARF like GTPase 13B)
- med15 (mediator complex subunit 15)
- msgn1 (mesogenin 1)
- tcf7l1a (transcription factor 7 like 1a)
- aplnra (apelin receptor a)
- lamb1a (laminin subunit beta 1a)
- ugdh (UDP-glucose 6-dehydrogenase)
- pitx2 (paired-like homeodomain 2)
- septin6 (septin 6)
- npas4l (neuronal PAS domain protein 4 like)
- aggf1 (angiogenic factor with G-patch and FHA domains 1)
- mxtx2 (mix-type homeobox gene 2)
- cxcr4a (C-X-C motif chemokine receptor 4a)
- apln (apelin)
- rock2b (rho-associated, coiled-coil containing protein kinase 2b)
- gdf3 (growth differentiation factor 3)
- rab23 (RAB23, member RAS oncogene family)
- sox17 (SRY-box transcription factor 17)
- setdb2 (SET domain bifurcated histone lysine methyltransferase 2)
- pkd2 (polycystic kidney disease 2)
- dnaaf1 (dynein axonemal assembly factor 1)
- nphp3 (nephronophthisis 3)

Phenotype: mesoderm development
The process whose specific outcome is the progression of the mesoderm over time, from its formation to the mature structure. The mesoderm is the middle germ layer that develops into muscle, bone, cartilage, blood and connective tissue.
Identifier: GO:0007498
Parent terms: is a tissue development; is a animal gross anatomical part developmental process
Child terms with annotated genes: digestive tract mesoderm development (1); axial mesoderm development (6); mesoderm morphogenesis (21); paraxial mesoderm development (5); lateral mesoderm development (51); mesendoderm development (12); intermediate mesoderm development (2)
